SYCE1-related gametogenic failure
Homo sapiens, GenCC gene-disease validity submissions

Identifier: MONDO:1060214

Genes (1):
- SYCE1 (synaptonemal complex central element protein 1): definitive (autosomal recessive, ClinGen) PMID:25062452 PMID:25899990
